Disease: HRPT-related hyperuricemia
Species: Rattus norvegicus
Database: Rat Genome Database disease ontology annotations
Description: A hyperuricemia characterized by excessive purine production often resulting in renal stones, uric acid nephropathy, and renal obstruction that has material basis in hemizygous mutation in the HPRT1 gene on chromosome Xq26.2-q26.3.
Identifier: DOID:0112127
Synonyms: Gout, HPRT-Related; HPRT deficiency, grade I; HPRT-related hyperuricemia; hypoxanthine guanine phosphoribosyltransferase 1 deficiency, partial; hypoxanthine guanine phosphoribosyltransferase deficiency, grade I; hypoxanthine guanine phosphoribosyltransferase partial deficiency
Parent terms: is a X-linked recessive disease; is a gout; is a hyperuricemia
Evidence codes: ISO sequence orthology

Genes annotated directly (2):
- Aldh16a1 (aldehyde dehydrogenase 16 family, member A1): ISO from CTD PMID:23348497
- Hprt1 (hypoxanthine phosphoribosyltransferase 1): ISO from OMIM; ISO from ClinVar PMID:10737990; ISO from CTD PMID:23348497
